apical junction assembly (GO:0043297)
Mus musculus, miEAA, GO Annotations indirect mature

microRNAs (11):
mmu-miR-124-3p, mmu-miR-133a-3p, mmu-miR-149-5p, mmu-miR-155-5p, mmu-miR-3067-5p, mmu-miR-31-5p, mmu-miR-34a-5p, mmu-miR-34b-5p, mmu-miR-34c-5p, mmu-miR-541-5p, mmu-miR-680
